Organism: Caenorhabditis elegans
Source: WormEnrichr library GO Biological Process 2018
Set type: genes annotated to a Gene Ontology biological process

Genes (9):
bed-3 let-765 pat-3 let-60 hlh-8 pat-2 lip-1 tln-1 dep-1

Gene list: vulval cell fate specification (GO:0072327)
